# Abducens nucleus

Organism: Mus musculus (genes given as human orthologs)
Source: Harmonizome dataset Allen Brain Atlas Adult Mouse Brain Tissue Gene Expression Profiles
Set type: tissue
Association: gene-tissue associations by differential expression of gene across tissues
Measurement: gene expression by in situ hybridization

Nucleus located beneath the floor of the 4th ventricle in the pontine tegmentum, containing motor neurons innervating the lateral rectus muscle of the eye (Brodal, Neurological Anatomy, 3rd ed., 1981, pg 533) (Uber Anatomy Ontology, UBERON_0002682)

High expression (872):
SERINC1, SYCP2, ADH5, COG5, IFT43, PC, REL, CLPTM1, GHRH, SCAP, SF3B2, SLC35B1, HSPA4L, APBA3, LRRC47, ATAD3A, GPX2, GALNTL5, RAP1GAP, CSGALNACT2, EIF3J, PRXL2B, PCDHA3, ABHD8, TSPYL4,
RFXANK, LEMD3, NKIRAS1, SERAC1, CCT3, EVX1, FAN1, RAB22A, C11orf24, CYP2S1, DPYSL2, CST3, PKD2L1, GRSF1, PDZD7, WASHC5, RBL2, ATP5MG, CYTL1, CRIP3, MRPL35, ADPRH, DFFB, TAFAZZIN, VLDLR,
ZSCAN30, ZNF276, COL11A2, RAVER1, CYS1, MGAT4B, MAP1S, WDFY3, IDUA, NDUFA5, PSTK, NSD2, RLN3, CLUH, ZNF622, CNNM2, TSPAN32, RNF217, RHOT1, ZNF180, F10, BYSL, FOXA3, ATP8B1, ARMCX5,
GDAP1L1, INO80D, FBXO33, ANKRD34A, FRY, CASP8, ALDH1A3, FTMT, SIGLEC8, SAE1, DDX24, MSH5, NDUFA3, CRAMP1, EIF2B3, TRIM66, RAB11A, CAPZA3, VWA8, XRRA1, LINGO4, IBTK, ISCA2, SDAD1, DMAC2,
TOR1AIP1, ZNF112, MAST4, USP20, ZNF398, AARD, ZNF397, ADD2, NT5C3B, ALDH5A1, FAM81B, SPTSSA, CHRNA1, LIN9, PSME3IP1, AICDA, FLYWCH1, SLC25A10, ONECUT2, NELFB, RNF14, HADHB, WDR17, DRG2, GAS2L1,
TAAR5, LIG3, FAM53C, SUDS3, PLAAT5, OPA1, KIF13B, FBXO28, FAM135A, UGCG, CYP4F2, ELAPOR2, EXOC4, FARSA, MRS2, CLCN7, GCC1, VSIG10, DNM1L, IDH3B, GABPA, ENPP4, MAGEE1, GABPB1, APOBR,
UGT1A6, MSH3, KRT18, PLEKHA8, TRAPPC8, FNDC5, NAP1L3, MAP3K9, GADD45GIP1, PHB1, POLH, BEND3, DNAAF9, PLAC8, HEPACAM2, SIRAL2, SHE, MROH9, WDR20, CSTA, APOE, TFAM, OSBPL7, CASTOR2, AGO1,
PSMG1, ENPP5, TRIM32, PRORP, SRSF10, PPY, TMEM52B, SRP68, TAB3, FAM227A, MIER1, MARCHF11, MFSD11, EMP2, ZNF585A, EIF4EBP3, PRPF18, ADSS1, SMIM23, NPHP3, HEXD, TBC1D15, NDST2, MRTO4, SNTG1,
CKAP2L, ITSN2, SLC28A3, SAMD15, BOLA1, ADSS2, SNRPD3, MED19, PGK1, NOL7, ITGA2, EHF, KDM4D, NDUFB5, SOX13, LY6G5B, IFT81, RPS2, CCT5, CCDC138, CPAP, SPMAP2, IL7R, TRIP11, RPL28,
MARK1, KLHL38, DDX59, MAST2, ZFP2, RP1, MAP1LC3A, PPA1, NFATC3, TMEM243, THOC5, APOO, FGF5, KDM2A, LIPT2, EGFL8, COQ9, PCYOX1, TRPM7, PMEPA1, LAMTOR1, AURKAIP1, DTX3L, GKAP1, DCAF11,
COA4, RHAG, UQCR11, MARS1, ATL3, TMC4, USP40, TM9SF4, ZFP91, LAMB1, CRYBG2, JADE2, UHMK1, NDUFB6, P2RX5, IGF2R, BABAM1, ZNF235, PARG, CCDC38, ALOX12, PNMA5, AZGP1, TFAP2C, SNX32,
KIF17, WRAP53, QNG1, AGR3, N4BP3, SENP5, CAB39, FASTK, TMEM61, TC2N, FAU, KLHDC9, PRDM10, SACM1L, DDX47, DMBX1, PPTC7, BCDIN3D, BICD2, DMAC2L, LYRM4, BNIP3L, PHYKPL, CDC25B, POLD4,
MFN2, TIMM44, ELAVL1, RTN3, GLRA2, MAP2K7, CCDC97, TYW3, CEBPG, RIC3, USP49, MRPL13, JHY, CNOT9, GAB1, SERPINF1, IQCH, C1QB, TMTC3, DSC2, CCDC61, RAB29, RPL4, EMC10, CATSPERZ,
PGCKA1, TLN1, PELO, SMARCC2, GREB1L, SLC2A1, CA5A, BBS2, OLIG3, OCA2, TMEM253, CLDN14, TADA2B, OR4N5, ITGAD, GFRAL, PPP1R13B, RTL4, HAS3, PPID, DUS2, XKR5, KIF26A, NR1H2, PYGO1,
DISP1, MICB, ZUP1, ARHGEF10L, TMEM192, CAPN7, BLVRA, NSDHL, RNASE2, RIT2, DIP2C, TTC38, CLASP2, COPS7A, DNAJA2, BIVM, PRPF40B, MINDY1, PPIB, METTL15, TBATA, PDZK1, ZNF827, SYT4, FAM162A,
TMEM260, PRDM2, KLF6, RLIM, CTRL, DDRGK1, PNPO, UBE2J1, ELAVL3, PGM3, SDCBP, PNPLA5, C4orf51, TTC39A, CAT, MID1, RASSF6, EPGN, TMEM89, GEMIN7, MINAR1, TAF7L, TLE6, MCRIP1, HMX1,
TNFSF13, TMEM67, GORASP2, KPNA6, TMEM72, RMDN2, RPS17, HSPH1, LTA4H, BLTP1, TMEM94, NACC1, PDE3B, SCAPER, KIDINS220, SPARCL1, ZNF106, CDC50B, ART3, FBXO41, AIFM1, CIB3, LTN1, MYRF, DCAF8,
ANKRD52, AVPR2, SRSF9, DARS2, ABHD12, PGAM1, TUBD1, DNAH14, TJP3, PITPNM3, PSMC3, ADAMTS16, PIGM, RNF6, PLEKHM1, GGA3, UGGT1, NCAPH2, DDX21, LAMA1, KLHDC10, MISO1, CHRAC1, IFT27, PYGM,
MS4A5, ZNF704, CHD6, ZFP30, TPT1, NDUFB10, LCN9, LNPK, KLHL32, PRODH2, YJU2B, CFAP97, CHDH, COA3, GOT1, USP39, PNKP, ESRRB, STARD10, SFMBT1, MIB2, DGKQ, IPO4, NKAIN1, POM121L2,
LIN7C, OR51I2, DDX52, ZCWPW1, PIK3CA, HSPD1, BCL2L14, TONSL, CLDN23, THUMPD2, STX18, DHX35, MAFK, DDX27, TSEN2, RAD50, DTX3, EPB41L3, UBE2D2, CLK2, SCN1A, TRPV1, ATG2B, LRRC8C, MIMS1,
HSPA5, ITPR2, CCDC169-SOHLH2, ZNF142, TMEM126A, WDR73, CCDC89, BOD1, BMP6, UGT8, MOCOS, SALL3, AGBL2, ELF4, RNF222, GFRA3, DAND5, PPA2, C1GALT1C1, METTL5, MOCS2, SMG1, SPAG4, SLC39A9, MOSPD3,
CLPX, UCP3, SLC9A7, OSBPL1A, CD80, MRGPRG, OSBPL9, ENO1, PRSS36, PDE7A, TMEM184C, TTBK1, WASHC3, MCOLN1, EMX2, MFSD12, NXN, DPEP3, FIG4, DTNBP1, NOX3, TIMM22, RALGPS1, AMER1, LY9,
DECR2, TBC1D5, TBL1XR1, ABAT, IPO8, PAX4, RAG2, TRIM37, SNAP29, USP22, SOAT2, CCT4, ZNF251, SSNA1, SEC23A, ELOVL7, ZNF454, CRAT, LNX1, RAD23A, MAP6, KLHL12, TMEM225, SOX5, NEURL2,
SPTLC2, SCARA5, DBH, MAPK8IP1, CCDC184, AGO3, BRCC3, TNFRSF14, PRDM5, CHMP2A, EXOC6B, CHCHD4, CUL3, UTP3, HDAC11, TEX9, TMEM87B, TRIM14, CRISP1, CHCHD10, NFE2L1, DEF8, OR8D4, ABHD10, GNS,
MAPK10, GRIP1, PBLD, NEK9, ACP6, NOCT, GINS1, CUL4A, CHD2, INSR, TSPAN12, CATSPER2, LRPPRC, KAT8, RMND5A, ACAD8, RASA2, HSF5, TXLNG, PEX16, SMARCA5, FOXA2, MB, TSKU, KIAA0930,
SLC16A6, TUBGCP6, RDH10, NEU4, SYF2, LOC102288414, GEM, C10orf88, TMEM45A, LOC728392, SPTSSB, NCKAP1, ZC2HC1A, MRPL9, TMEM250, PADI2, SRI, CDC26, PSME3, NFS1, C20orf141, ZNRD2, PEMT, CLDN1, BHMT2,
IGSF23, NUDT22, CR2, KIFC3, MCF2, CCDC8, ZNRF1, SACK1D, DDX1, COX11, FMC1, ASB14, PLG, AGPAT3, PANK4, TRAPPC11, USP19, POLG, NUDT5, GAN, CPXM1, AIMP1, RHOA, VCPIP1, CISD1,
CLTC, CLEC4D, ADGRG4, USP29, GJB1, TRAP1, ADAMTS7, MKNK1, CEP72, MAB21L1, FAM170A, ZNF786, LRP3, WWOX, STK38L, PJA1, EHMT2, MRPL22, PTCHD1, TRAT1, VAV2, TECR, PM20D1, LRRC27, ADAMTSL4,
TRIM8, RANBP3, GIMAP4, KLK7, SUPT3H, GSTM2, PNN, RPL30, ZNF275, ZNF664, CBFA2T2, DCDC1, PEX11B, SEMA3B, TPO, PATJ, SLC35A5, GTPBP1, DSE, KCNH8, SYDE2, PIP5KL1, ODF4, KRT75, SNAPC3,
HAPLN2, MVB12A, SELENON, RNF141, ZNF329, HPX, CATSPER3, RBM14, SIAE, MSGN1, PRKDC, XKR6, TEX44, PYCR3, RASSF4, PIGX, MAP2K3, ZNF35, MAPRE3, GNPDA2, DOK1, GTF2E1, PKN3, RECQL4, EBPL,
CABP7, ARFGEF2, PANX2, APLP2, PHGDH, FBXW2, BCORL1, RGN, TRMT2B, TPPP2, TBC1D9, OR10Q1, RCE1, CD36, MAB21L2, PHF20, ACTR10, RABEP1, ZNF687, LOC100505478, BBS1, WFIKKN1, KPLCE, PSEN1, NOC3L,
LIN52, ATP1A2, ITGAE, FNDC8, GPATCH8, DOP1A, RBM12B, KCP, ATP5PO, ACAD11, KRT16, PCDHB1, MRPL18, PPP2R3C, PHOX2A, UCK1, SRSF3, COL19A1, BCL9, ZNF217, P3H2, SMPDL3A, SCRN3, PDLIM2, P4HTM,
TMEM165, C3orf52, PTPRCAP, STAM, SNN, CSRP2, TLX3, BGN, METTL9, PLCL1, LGALS2, GTPBP3, AGGF1, GIGYF1, SPSB1, TRIM56, PPFIA1, NFRKB, RASGRP3, RBMS1, TEAD4, PIN1, CNTNAP2, AARS1, GOLGB1,
IGFBP2, ACADL, PTPN20, RRP15, YTHDC2, TMX2, CCDC78, APBB3, LIN28B, BBS5, ABCC8, EZH1, AGAP1, AIFM2, FGD4, TRMT10A, VPS35L, EIF2S3, SLC9D1, TUBGCP3, ATXN10, HOXC13, GPR160, SKIC3, INS,
ALKBH5, LIMD1, FMO4, COPRS, TCN2, UBXN1, TMCO1, COG7, CASP7, PSMD1, PARPBP, KIZ, SUFU, MICALL2, ALKBH1, KNTC1, ZNF750, ZNF641, FAM185A, SH3GL1, TAF1B, RGS5

Low expression (456):
CBX2, EXTL3, SCN3A, CCR5, CCSAP, PLEKHF1, SLC25A41, ZNF22, DHX33, GUCY2C, MMP1, ERLEC1, MTX1, THBD, COQ10B, NCAPH, COL7A1, MAJIN, FAM120A, POLR3H, GARIN5B, ADRA2C, GIMAP6, CIDEC, CZIB,
MAIP1, NAA15, NAA35, FGL2, PCDHB3, OR52B2, ESRP1, IL12A, CHST4, SPATA2L, HTRA4, MEI4, TGM4, CIZ1, BTBD3, AADAC, ETV2, SARNP, RASL10A, CCR3, NUP58, LRFN4, ADAM2, KRT15, ICAM2,
EFNA1, SUSD6, NCAN, SYTL4, PHTF2, CORO1A, OSBPL10, TTC8, XPA, ANGEL1, IFRD1, TRAF1, ABTB2, XRCC4, TBPL1, TSLIG2, GALNT18, MCM5, CHRNG, USP21, RNPC3, MARK3, NETO2, NME3, PCDHGB2,
ZNF296, GLP2R, SLC41A1, ACOT12, SOCS6, RNF10, LHX2, PCDHGB6, CASP3, POLR2H, PITX2, ATXN1, EPN2, MGAT1, GUCD1, LDB2, SI, MTG2, HTRA3, SLC35D3, SDS, MGME1, ANKRD23, MFAP2, NXNL1,
INF2, ARHGDIA, SP110, NYX, SCAMP2, CYP2C9, ETV4, NKG7, F2RL1, LCN12, BKGD, MPIG6B, ZNF471, HOGA1, PLA2G15, LIPG, LILRA5, LHX9, ID4, GLIPR1L2, ICOS, TMEM121B, MCOLN2, OR10S1, SMC4,
ECE1, ZNF638, FNBP4, CENPB, CYRIA, ESRP2, RBPJL, KIF4A, GDF6, KCNU1, SMC5, HORMAD2, PRKAG2, GET4, KCNMB4, TIMM17B, PCDHGB5, MCUR1, RRP9, TRAFD1, NXNL2, LRRC26, PRSS23, CIMIP5, MED25,
RBKS, TEP1, LHX6, SLITRK5, BRICD5, HOXC8, ZNF282, GMPR2, H2BC18, MEDAG, SEC14L2, NAT14, TIMMDC1, RIMS2, GPI, H2AC25, SOBP, CD28, BCL2L11, PRMT2IP, ARF4, PIM1, FAM20A, RAB11FIP4, CD53,
CTNND2, ZBTB35, FAM131A, MRI1, MPP3, NMD3, TAS1R1, MACC1, FOXO1, NOPCHAP1, CEACAM19, PHKG1, TOMM6, LPAR2, SSR3, ZPLD1, ETV5, TENM4, DAB1, UNG, HES5, CHST9, GPR152, BORCS7, PDK1,
OR4B1, SERTAD2, GRHL1, KALRN, POLE2, CSTPP1, TMEM202, EFHB, TOR4A, VWA2, ATF7IP2, CTPS2, CR1L, EIF2AK3, XPO1, MTPN, PLEKHO2, MTMR6, FLOT1, LOC728637, RAMP3, SH3TC2, AGXT, PRICKLE3, CDCA5,
CDK5R1, EIF4EBP2, RAB38, EGR3, ZCCHC24, ADGRB3, SLC30A1, FAM89A, CEP290, INO80, TOM1, SPRY4, AP5M1, PHF12, SMTNL1, RBP3, LRRC56, CFAP119, DNAJC17, NANS, ROBO2, HLTF, RPL10, SEPTIN1, ARB2A,
SLC34A2, CPT1B, CCDC59, PCDHGB3, HIVEP3, TNFAIP6, PPP1R7, FYCO1, FAM32A, RPE, TCEAL7, SORCS2, PLXNC1, IL17RD, SACK1E, MYNN, PMS1, RSL24D1, UBE2I, NOX4, ITGB3BP, PRRT4, BCCIP, GALNT13, C5orf47,
SYNGR4, PPP1R9B, CENPE, GPR150, BHLHA9, FNDC11, LOC152586, RGMB, SHISA5, C19orf25, YIPF4, CPT1C, PIWIL2, PRDX6, SP6, NEMP1, INTS13, TBC1D10A, CPSF3, FZD1, SGCE, SIL1, TASOR, DDIT4, ARID1A,
TRDMT1, CCR2, RFX7, SGCA, PHAF1, TAOK1, CINP, OR51E1, ARHGAP33, TXNL4B, KCTD13, CEP89, ERP44, LSM2, SPTY2D1, RNF2, CCDC9, NMT2, GABRA5, XKR4, TLCD4, HEG1, AGPAT5, SLC19A3, CDX1,
STK32C, SPINDOC, IGF2BP1, BIK, GDPGP1, IL23A, CIMAP1C, ST8SIA2, C19orf53, CLHC1, PCNX1, ATP6V0A2, ZDHHC6, PAN3, TMEM138, CCDC70, PRKD3, UBTF, DOCK2, VSIG4, TMEM196, RPAP2, PIWIL1, CELF3, LUZP2,
SMIM24, PRR23A, DERL2, BRD3, ZC3H10, SCN5A, FANCD2, COX6B2, TOMM40, MRPL38, MRPL36, RAD54B, SCAMP4, CHST11, OPN4, MAGEH1, RETN, ASRGL1, MMRN2, MAN1C1, SORBS2, LINGO3, SELENOO, TCEAL9, RPL18A,
CEP57L1, SHTN1, PCP4, CBR3, EPC2, VPS4A, TMEM164, MAP10, SERBP1, PCSK5, TTC28, SOFU1, ADAM10, SPINT1, WBP11, SCAI, PPP2R2C, FIZ1, FKBP1A, MED26, SPP2, STIM1, VANGL2, SHPRH, CIC,
EDAR, HS3ST1, GNAO1, EBNA1BP2, ARX, FBXO48, SSTR4, MSX2, GTF3A, NOC2L, PSMC3IP, TEX11, FOXK1, HMG20A, C14orf39, GFI1, ATL2, APOH, SPEM1, USP6NL, SVBP, ST14, DHTKD1, NHP2, EMILIN1,
ATXN7, ZSWIM3, AP4E1, CD38, UNC13B, MCCC2, GBA2, FGF9, SPAM1, PRSS16, MYO5A, MORC1, CTNNB1, RAB27A, TIA1, GSTM4, C5orf46, ABHD14B, NANP, THOC2, ADAMTS9, RNF130, SLC35E2B, USP15, COA5,
CXCL13, B4GALT6, BORCS6, DNASE2B, DDX39B, RHEBL1
